# Carcinomatosis

Organism: Homo sapiens
Source: DisGeNET, curated associations
Class: Neoplastic Process

Associated genes (163):
- EGFR (epidermal growth factor receptor): score 0.31; CTD; 1 papers
- MIF: score 0.31; CTD; 1 papers
- STAT3 (signal transducer and activator of transcription 3): score 0.31; CTD; 1 papers
- TGFB1 (transforming growth factor beta 1): score 0.31; CTD; 1 papers
- ACTB: score 0.30; CTD; 1 papers
- ACTG1: score 0.30; CTD; 1 papers
- ACTN4: score 0.30; CTD; 1 papers
- ADCY5: score 0.30; CTD; 1 papers
- ALCAM: score 0.30; CTD; 1 papers
- ANXA1: score 0.30; CTD; 2 papers
- ANXA4: score 0.30; CTD; 1 papers
- AQP1: score 0.30; CTD; 1 papers
- RHOA: score 0.30; CTD; 1 papers
- ATP7B: score 0.30; CTD; 2 papers
- CCND1: score 0.30; CTD; 4 papers
- BCL2 (BCL2 apoptosis regulator): score 0.30; CTD; 1 papers
- BCL2L1: score 0.30; CTD; 1 papers
- BRCA1 (BRCA1 DNA repair associated): score 0.30; CTD; 1 papers
- CAPZB: score 0.30; CTD; 1 papers
- KYAT1: score 0.30; CTD; 1 papers
- CCNH: score 0.30; CTD; 1 papers
- SCARB1: score 0.30; CTD; 1 papers
- CDC42: score 0.30; CTD; 1 papers
- CDH1: score 0.30; CTD; 3 papers
- CDK4: score 0.30; CTD; 2 papers
- CDS1: score 0.30; CTD; 1 papers
- CNN3: score 0.30; CTD; 1 papers
- COL5A1: score 0.30; CTD; 1 papers
- CSF2: score 0.30; CTD; 1 papers
- CSF3: score 0.30; CTD; 1 papers
- CSN2: score 0.30; CTD; 2 papers
- CSN3: score 0.30; CTD; 1 papers
- SLC25A10: score 0.30; CTD; 1 papers
- DBI: score 0.30; CTD; 1 papers
- DES: score 0.30; CTD; 1 papers
- DNMT1: score 0.30; CTD; 1 papers
- DNMT3B: score 0.30; CTD; 1 papers
- DUSP6: score 0.30; CTD; 1 papers
- TYMP: score 0.30; CTD; 2 papers
- S1PR1: score 0.30; CTD; 1 papers
- EEF1A1: score 0.30; CTD; 1 papers
- EIF5A: score 0.30; CTD; 1 papers
- ENO1: score 0.30; CTD; 1 papers
- EPHX1: score 0.30; CTD; 1 papers
- ESR1 (estrogen receptor 1): score 0.30; CTD; 2 papers
- ESR2: score 0.30; CTD; 1 papers
- FABP4: score 0.30; CTD; 1 papers
- ACSL1: score 0.30; CTD; 1 papers
- EFEMP1: score 0.30; CTD; 1 papers
- FHIT: score 0.30; CTD; 1 papers
- FN1: score 0.30; CTD; 1 papers
- GATA3: score 0.30; CTD; 1 papers
- GATM: score 0.30; CTD; 1 papers
- GGT1: score 0.30; CTD; 1 papers
- GNAI2 (G protein subunit alpha i2): score 0.30; CTD; 1 papers
- GSS: score 0.30; CTD; 1 papers
- GSTP1: score 0.30; CTD; 1 papers
- GSTT1: score 0.30; CTD; 1 papers
- HBA1: score 0.30; CTD; 1 papers
- HIF1A (hypoxia inducible factor 1 subunit alpha): score 0.30; CTD; 1 papers
- HNRNPA1: score 0.30; CTD; 1 papers
- HRAS (HRas proto-oncogene, GTPase): score 0.30; CTD; 1 papers
- ID3: score 0.30; CTD; 1 papers
- ID4: score 0.30; CTD; 1 papers
- IL6ST: score 0.30; CTD; 1 papers
- INSIG1: score 0.30; CTD; 1 papers
- KRAS: score 0.30; CTD; 2 papers
- KRT5: score 0.30; CTD; 1 papers
- STMN1: score 0.30; CTD; 1 papers
- LGALS7: score 0.30; CTD; 1 papers
- LPL: score 0.30; CTD; 1 papers
- EPCAM: score 0.30; CTD; 1 papers
- MDH2: score 0.30; CTD; 1 papers
- MET (MET proto-oncogene, receptor tyrosine kinase): score 0.30; CTD; 1 papers
- KITLG (KIT ligand): score 0.30; CTD; 1 papers
- MGP: score 0.30; CTD; 2 papers
- MT-CO1 (mitochondrially encoded cytochrome c oxidase I): score 0.30; CTD; 1 papers
- MYC: score 0.30; CTD; 1 papers
- NDN (necdin, MAGE family member): score 0.30; CTD; 1 papers
- OXT: score 0.30; CTD; 1 papers
- PEBP1: score 0.30; CTD; 1 papers
- FURIN: score 0.30; CTD; 2 papers
- PDGFA: score 0.30; CTD; 2 papers
- PGAM1: score 0.30; CTD; 1 papers
- PGR: score 0.30; CTD; 1 papers
- ABCB1 (ATP binding cassette subfamily B member 1): score 0.30; CTD; 1 papers
- PHB1: score 0.30; CTD; 1 papers
- PIK3R1: score 0.30; CTD; 1 papers
- PKM: score 0.30; CTD; 1 papers
- PLAUR: score 0.30; CTD; 1 papers
- PPARA: score 0.30; CTD; 1 papers
- PRLR: score 0.30; CTD; 2 papers
- PSMA4: score 0.30; CTD; 1 papers
- PSME1: score 0.30; CTD; 1 papers
- PTBP1: score 0.30; CTD; 1 papers
- PTEN: score 0.30; CTD; 1 papers
- PTGS1: score 0.30; CTD; 1 papers
- PTGS2: score 0.30; CTD; 1 papers
- PTN: score 0.30; CTD; 1 papers
- RAN: score 0.30; CTD; 2 papers
- RASA1: score 0.30; CTD; 1 papers
- RASGRF2: score 0.30; CTD; 1 papers
- RB1: score 0.30; CTD; 1 papers
- RBP1 (retinol binding protein 1): score 0.30; CTD; 1 papers
- RBP4: score 0.30; CTD; 1 papers
- RCN1: score 0.30; CTD; 1 papers
- RPL3 (ribosomal protein L3): score 0.30; CTD; 1 papers
- RPL6: score 0.30; CTD; 1 papers
- RPS14: score 0.30; CTD; 1 papers
- S100A6: score 0.30; CTD; 1 papers
- SCD: score 0.30; CTD; 2 papers
- SELENOP: score 0.30; CTD; 2 papers
- SRSF2: score 0.30; CTD; 1 papers
- SGK1: score 0.30; CTD; 1 papers
- SLC12A2: score 0.30; CTD; 1 papers
- SNCG: score 0.30; CTD; 1 papers
- SNRPD3: score 0.30; CTD; 1 papers
- SOD2: score 0.30; CTD; 2 papers
- SOX9: score 0.30; CTD; 1 papers
- STAT5A: score 0.30; CTD; 3 papers
- PRDX2: score 0.30; CTD; 1 papers
- TF: score 0.30; CTD; 2 papers
- TGFBR2: score 0.30; CTD; 1 papers
- THRSP: score 0.30; CTD; 1 papers
- TKT: score 0.30; CTD; 1 papers
- TLE4: score 0.30; CTD; 1 papers
- TLR4: score 0.30; CTD; 1 papers
- TP53: score 0.30; CTD; 2 papers
- TPM3 (tropomyosin 3): score 0.30; CTD; 2 papers
- TRPS1: score 0.30; CTD; 1 papers
- TSHR (thyroid stimulating hormone receptor): score 0.30; CTD; 1 papers
- UBE2I: score 0.30; CTD; 1 papers
- UCP2: score 0.30; CTD; 1 papers
- VHL: score 0.30; CTD; 1 papers
- EZR: score 0.30; CTD; 1 papers
- XDH (xanthine dehydrogenase): score 0.30; CTD; 1 papers
- YWHAZ (tyrosine 3-monooxygenase/tryptophan 5-monooxygenase activation protein zeta): score 0.30; CTD; 1 papers
- CASK: score 0.30; CTD; 1 papers
- TP63: score 0.30; CTD; 1 papers
- VAMP8: score 0.30; CTD; 1 papers
- URI1: score 0.30; CTD; 1 papers
- LIN7A: score 0.30; CTD; 1 papers
- TSC22D1 (TSC22 domain family member 1): score 0.30; CTD; 1 papers
- MPZL1: score 0.30; CTD; 1 papers
- TP53I3: score 0.30; CTD; 1 papers
- GDA: score 0.30; CTD; 1 papers
- MRC2: score 0.30; CTD; 1 papers
- BASP1: score 0.30; CTD; 1 papers
- MERTK: score 0.30; CTD; 1 papers
- SPINT2: score 0.30; CTD; 1 papers
- PLK2: score 0.30; CTD; 1 papers
- CORO1A: score 0.30; CTD; 1 papers
- PADI4: score 0.30; CTD; 1 papers
- LY96: score 0.30; CTD; 1 papers
- NSMF: score 0.30; CTD; 1 papers
- G0S2 (G0/G1 switch 2): score 0.30; CTD; 1 papers
- ANGPTL4 (angiopoietin like 4): score 0.30; CTD; 1 papers
- LSR: score 0.30; CTD; 2 papers
- ACKR3: score 0.30; CTD; 1 papers
- KRT71: score 0.30; CTD; 1 papers
- TMEM37: score 0.30; CTD; 1 papers
- TUBB2B: score 0.30; CTD; 1 papers
- GLYCAM1: score 0.30; CTD; 1 papers

UMLS: C0205699
